Organism: Homo sapiens
Source: Probes & Drugs

Targets (4):
- MAPK10 (mitogen-activated protein kinase 10): inhibitor; biochemical pActivity 6.16
- MAPK8 (mitogen-activated protein kinase 8): inhibitor; biochemical pActivity 6.16
- MAPK9 (mitogen-activated protein kinase 9): inhibitor; biochemical pActivity 6.16
- REP: biochemical pActivity 7.52

Compound: Halicin
